Organism: Homo sapiens
Source: miEAA, GO Annotations indirect mature (part 2 of 2)

microRNAs, continued:
hsa-miR-518f-5p, hsa-miR-6862-3p, hsa-miR-29a-5p, hsa-miR-520b-3p, hsa-miR-889-3p, hsa-miR-133b, hsa-miR-6867-3p, hsa-miR-556-3p, hsa-miR-4764-5p, hsa-miR-627-3p, hsa-miR-433-3p, hsa-miR-659-3p, hsa-miR-4763-3p, hsa-miR-4791, hsa-miR-1247-3p, hsa-miR-6812-3p, hsa-miR-4641, hsa-miR-3173-5p, hsa-miR-4769-5p, hsa-miR-548u, hsa-miR-6126, hsa-miR-3667-3p, hsa-miR-3605-5p, hsa-miR-4675, hsa-miR-4653-3p,
hsa-miR-339-3p, hsa-miR-216b-3p, hsa-miR-34c-5p, hsa-miR-7112-3p, hsa-miR-4472, hsa-miR-3689e, hsa-miR-5586-3p, hsa-miR-6789-5p, hsa-miR-516a-5p, hsa-miR-4736, hsa-miR-487b-5p, hsa-miR-377-5p, hsa-miR-4312, hsa-miR-4661-3p, hsa-miR-27b-3p, hsa-miR-15b-3p, hsa-miR-1250-5p, hsa-miR-5004-3p, hsa-miR-4727-3p, hsa-miR-7150, hsa-miR-4537, hsa-miR-3133, hsa-miR-548g-3p, hsa-miR-4425, hsa-miR-6782-3p,
hsa-miR-4648, hsa-miR-6842-3p, hsa-miR-4643, hsa-miR-1272, hsa-miR-124-3p, hsa-miR-6780b-3p, hsa-miR-491-3p, hsa-miR-1266-5p, hsa-miR-331-3p, hsa-miR-638, hsa-miR-4306, hsa-miR-548b-3p, hsa-miR-4740-5p, hsa-miR-7158-5p, hsa-miR-5688, hsa-miR-6740-3p, hsa-miR-562, hsa-miR-5685, hsa-miR-4676-3p, hsa-miR-6086, hsa-miR-935, hsa-miR-3529-5p, hsa-miR-3679-3p, hsa-miR-5006-5p, hsa-miR-302e,
hsa-miR-4778-3p, hsa-miR-5704, hsa-miR-3935, hsa-miR-1205, hsa-miR-3130-3p, hsa-miR-491-5p, hsa-miR-4525, hsa-miR-4646-3p, hsa-miR-384, hsa-miR-6888-3p, hsa-miR-3692-5p, hsa-miR-647, hsa-miR-5706, hsa-miR-99b-5p, hsa-miR-153-5p, hsa-miR-3155a, hsa-miR-195-3p, hsa-miR-4732-3p, hsa-miR-769-5p, hsa-miR-548a-5p, hsa-miR-6784-5p, hsa-miR-3916, hsa-miR-150-5p, hsa-miR-212-5p, hsa-miR-6847-3p,
hsa-miR-3156-3p, hsa-miR-488-3p, hsa-miR-553, hsa-miR-3919, hsa-miR-4667-3p, hsa-miR-4650-3p, hsa-miR-3126-3p, hsa-miR-548g-5p, hsa-miR-4638-5p, hsa-miR-3689a-5p, hsa-miR-345-5p, hsa-miR-766-3p, hsa-miR-378a-3p, hsa-miR-574-5p, hsa-miR-520f-5p, hsa-miR-6765-5p, hsa-miR-6839-3p, hsa-miR-650, hsa-miR-6891-5p, hsa-miR-6808-5p, hsa-miR-4518, hsa-miR-3675-5p, hsa-miR-376c-5p, hsa-miR-412-3p, hsa-miR-6504-5p,
hsa-miR-6857-3p, hsa-miR-2115-5p, hsa-miR-181b-2-3p, hsa-miR-6833-3p, hsa-miR-664a-5p, hsa-miR-219a-2-3p, hsa-miR-3145-5p, hsa-miR-4319, hsa-miR-3138, hsa-miR-219a-1-3p, hsa-miR-548at-3p, hsa-miR-6818-3p, hsa-miR-1236-5p, hsa-miR-6759-3p, hsa-miR-4782-5p, hsa-miR-7854-3p, hsa-miR-338-5p, hsa-miR-887-5p, hsa-miR-7112-5p, hsa-miR-542-3p, hsa-miR-3177-3p, hsa-miR-550a-3-5p, hsa-miR-607, hsa-miR-222-5p, hsa-miR-6772-5p,
hsa-miR-6500-5p, hsa-miR-6824-3p, hsa-miR-3186-5p, hsa-miR-6721-5p, hsa-miR-3191-5p, hsa-miR-3925-5p, hsa-miR-181a-5p, hsa-miR-4473, hsa-miR-548ae-3p, hsa-miR-320a-3p, hsa-miR-3160-3p, hsa-miR-6733-5p, hsa-miR-498-5p, hsa-miR-660-3p, hsa-miR-3188, hsa-miR-6873-5p, hsa-miR-3605-3p, hsa-miR-1206, hsa-miR-3141, hsa-miR-6792-5p, hsa-miR-218-5p, hsa-miR-409-5p, hsa-miR-519d-3p, hsa-miR-5589-5p, hsa-miR-6124,
hsa-miR-6836-5p, hsa-miR-1915-3p, hsa-miR-409-3p, hsa-miR-517-5p, hsa-miR-504-5p, hsa-miR-5582-5p, hsa-miR-4739, hsa-miR-3134, hsa-miR-3118, hsa-miR-520c-5p, hsa-miR-4308, hsa-miR-7162-3p, hsa-miR-3178, hsa-miR-8070, hsa-miR-514b-5p, hsa-miR-3974, hsa-miR-1297, hsa-miR-3184-5p, hsa-miR-516b-5p, hsa-miR-6894-5p, hsa-miR-5584-3p, hsa-miR-487a-3p, hsa-miR-378j, hsa-miR-3664-5p, hsa-miR-601,
hsa-miR-1914-3p, hsa-miR-548as-5p, hsa-miR-302c-3p, hsa-miR-320b, hsa-miR-1225-5p, hsa-miR-485-3p, hsa-miR-6745, hsa-miR-455-3p, hsa-miR-6878-3p, hsa-miR-3127-5p, hsa-miR-6743-3p, hsa-miR-4717-3p, hsa-miR-4460, hsa-miR-548w, hsa-miR-335-5p, hsa-miR-6165, hsa-miR-3162-3p, hsa-miR-3150a-3p, hsa-miR-593-3p, hsa-miR-1261, hsa-miR-759, hsa-miR-548bb-5p, hsa-miR-6734-3p, hsa-miR-5690, hsa-miR-128-1-5p,
hsa-miR-550a-5p, hsa-miR-608, hsa-miR-222-3p, hsa-let-7g-3p, hsa-miR-3942-3p, hsa-miR-4797-3p, hsa-miR-605-5p, hsa-miR-2052, hsa-miR-619-3p, hsa-miR-4640-5p, hsa-miR-563, hsa-miR-1227-3p, hsa-miR-548h-3p, hsa-miR-3064-5p, hsa-miR-567, hsa-miR-6733-3p, hsa-miR-708-5p, hsa-miR-6759-5p, hsa-miR-4748, hsa-miR-4510, hsa-miR-6823-3p, hsa-miR-3686, hsa-miR-3189-5p, hsa-miR-6748-3p, hsa-miR-20b-5p,
hsa-miR-4683, hsa-miR-590-5p, hsa-miR-452-5p, hsa-miR-6804-5p, hsa-miR-8069, hsa-miR-3202, hsa-miR-548an, hsa-miR-1256, hsa-miR-23b-5p, hsa-miR-342-5p, hsa-miR-130b-5p, hsa-miR-15b-5p, hsa-miR-6768-5p, hsa-miR-3674, hsa-miR-3652, hsa-miR-6769a-3p, hsa-miR-1913, hsa-miR-208a-5p, hsa-miR-3922-3p, hsa-miR-6855-5p, hsa-miR-499b-5p, hsa-miR-6877-3p, hsa-miR-6500-3p, hsa-miR-335-3p, hsa-miR-3174,
hsa-miR-493-5p, hsa-miR-4447, hsa-miR-548ay-5p, hsa-miR-4520-2-3p, hsa-miR-433-5p, hsa-miR-3135b, hsa-miR-1266-3p, hsa-miR-4762-3p, hsa-miR-5008-3p, hsa-miR-6877-5p, hsa-miR-6890-5p, hsa-miR-6849-3p, hsa-miR-6793-5p, hsa-miR-301a-3p, hsa-miR-548ad-5p, hsa-miR-1273h-3p, hsa-miR-98-3p, hsa-miR-223-3p, hsa-miR-940, hsa-miR-1343-3p, hsa-miR-3622a-5p, hsa-miR-6744-5p, hsa-miR-378e, hsa-miR-6718-5p, hsa-miR-6726-5p,
hsa-miR-6744-3p, hsa-miR-4449, hsa-miR-6885-3p, hsa-miR-7154-3p, hsa-miR-548i, hsa-miR-122-3p, hsa-miR-4802-3p, hsa-miR-219b-3p, hsa-miR-3177-5p, hsa-miR-103a-3p, hsa-miR-3192-3p, hsa-miR-208b-5p, hsa-miR-1289, hsa-miR-6125, hsa-miR-6822-5p, hsa-miR-4755-5p, hsa-miR-98-5p, hsa-miR-3927-3p, hsa-miR-3606-5p, hsa-miR-6870-5p, hsa-miR-3139, hsa-miR-302a-5p, hsa-miR-3622b-5p, hsa-miR-376a-3p, hsa-miR-6822-3p,
hsa-miR-5585-3p, hsa-miR-1264, hsa-miR-4524b-3p, hsa-miR-5187-5p, hsa-miR-1537-3p, hsa-miR-576-5p, hsa-miR-4276, hsa-miR-1295a, hsa-miR-6879-5p, hsa-miR-548p, hsa-miR-1224-5p, hsa-miR-1197, hsa-miR-4725-5p, hsa-miR-4445-5p, hsa-miR-649, hsa-miR-129-2-3p, hsa-miR-146b-5p, hsa-miR-1305, hsa-miR-552-5p, hsa-miR-376c-3p, hsa-miR-516a-3p, hsa-miR-5189-3p, hsa-miR-8079, hsa-miR-29b-2-5p, hsa-miR-3911,
hsa-miR-1229-5p, hsa-miR-4711-5p, hsa-miR-1224-3p, hsa-miR-4446-5p, hsa-miR-6802-5p, hsa-miR-4450, hsa-miR-4494, hsa-miR-527, hsa-miR-6801-5p, hsa-miR-1183, hsa-miR-5682, hsa-miR-4695-3p, hsa-miR-4261, hsa-miR-6826-3p, hsa-miR-6749-3p, hsa-miR-1972, hsa-miR-21-5p, hsa-miR-4277, hsa-miR-7851-3p, hsa-miR-8060, hsa-miR-31-3p, hsa-miR-4521, hsa-miR-636, hsa-miR-489-5p, hsa-miR-1303,
hsa-miR-196a-5p, hsa-miR-4443, hsa-miR-548ab, hsa-miR-3164, hsa-miR-655-3p, hsa-miR-329-5p, hsa-miR-208b-3p, hsa-miR-4524a-3p, hsa-miR-523-5p, hsa-miR-143-5p, hsa-miR-8066, hsa-miR-6850-3p, hsa-miR-6862-5p, hsa-miR-1277-5p, hsa-miR-4538, hsa-miR-3921, hsa-miR-8081, hsa-miR-3169, hsa-miR-146b-3p, hsa-miR-5699-3p, hsa-miR-4684-5p, hsa-miR-4672, hsa-miR-605-3p, hsa-miR-3187-5p, hsa-miR-6893-5p,
hsa-miR-8083, hsa-miR-548f-5p, hsa-miR-3121-3p, hsa-miR-4433b-3p, hsa-miR-107, hsa-miR-323b-5p, hsa-miR-6769b-3p, hsa-miR-4287, hsa-miR-877-5p, hsa-miR-3908, hsa-miR-3681-5p, hsa-miR-95-5p, hsa-miR-3678-3p, hsa-miR-4536-5p, hsa-miR-149-5p, hsa-miR-24-2-5p, hsa-miR-1271-3p, hsa-miR-1226-5p, hsa-miR-6779-5p, hsa-miR-3074-3p, hsa-miR-454-3p, hsa-miR-520e-3p, hsa-miR-5006-3p, hsa-miR-2861, hsa-miR-6799-5p,
hsa-miR-4671-3p, hsa-miR-503-5p, hsa-miR-4485-5p, hsa-miR-3927-5p, hsa-miR-539-3p, hsa-miR-1233-3p, hsa-miR-6859-5p, hsa-miR-144-3p, hsa-miR-4533, hsa-miR-338-3p, hsa-miR-4724-3p, hsa-miR-449b-3p, hsa-miR-511-3p, hsa-miR-106b-5p, hsa-miR-7846-3p, hsa-miR-193b-5p, hsa-miR-3146, hsa-miR-4474-3p, hsa-miR-577, hsa-miR-152-3p, hsa-miR-603, hsa-miR-4726-5p, hsa-miR-4700-3p, hsa-miR-6768-3p, hsa-miR-140-5p,
hsa-miR-125b-2-3p, hsa-miR-6885-5p, hsa-miR-519e-3p, hsa-miR-4698, hsa-miR-1304-5p, hsa-miR-4789-5p, hsa-miR-633, hsa-miR-548ba, hsa-miR-4680-5p, hsa-miR-518d-5p, hsa-miR-500b-3p, hsa-miR-142-3p, hsa-miR-3606-3p, hsa-miR-920, hsa-miR-6766-3p, hsa-miR-3928-3p, hsa-miR-4646-5p, hsa-miR-371b-5p, hsa-miR-7113-3p, hsa-miR-522-3p, hsa-miR-3200-5p, hsa-miR-4464, hsa-miR-4804-3p, hsa-miR-19b-1-5p, hsa-miR-4480,
hsa-miR-587, hsa-miR-6508-5p, hsa-miR-4471, hsa-miR-6778-5p, hsa-miR-7157-5p, hsa-miR-449a, hsa-miR-652-5p, hsa-miR-5694, hsa-miR-664a-3p, hsa-miR-4645-3p, hsa-miR-3614-3p, hsa-miR-378f, hsa-miR-4664-5p, hsa-miR-30c-5p, hsa-miR-6834-5p, hsa-miR-6773-3p, hsa-miR-4753-3p, hsa-miR-6789-3p, hsa-miR-4325, hsa-miR-6811-3p, hsa-miR-106b-3p, hsa-miR-6732-5p, hsa-miR-3611, hsa-miR-1245b-3p, hsa-miR-380-3p,
hsa-miR-7159-3p, hsa-miR-4435, hsa-miR-502-3p, hsa-miR-1263, hsa-miR-3123, hsa-miR-4756-5p, hsa-miR-6785-5p, hsa-miR-1180-5p, hsa-miR-548d-3p, hsa-miR-520f-3p, hsa-miR-3144-5p, hsa-miR-625-3p, hsa-miR-4677-3p, hsa-miR-432-5p, hsa-miR-4652-5p, hsa-miR-138-2-3p, hsa-miR-4708-5p, hsa-miR-199b-5p, hsa-miR-190b-5p, hsa-miR-378b, hsa-miR-517a-3p, hsa-miR-513c-3p, hsa-miR-514b-3p, hsa-miR-548au-3p, hsa-miR-711,
hsa-miR-3668, hsa-miR-5003-5p, hsa-miR-543, hsa-miR-1271-5p, hsa-miR-6776-3p, hsa-miR-548z, hsa-miR-30c-2-3p, hsa-miR-4286, hsa-miR-6823-5p, hsa-miR-668-3p, hsa-miR-128-3p, hsa-miR-490-3p, hsa-miR-665, hsa-miR-3609, hsa-miR-6509-5p, hsa-miR-545-3p, hsa-miR-4540, hsa-miR-641, hsa-miR-4495, hsa-miR-7843-5p, hsa-miR-6751-5p, hsa-miR-664b-5p, hsa-miR-183-3p, hsa-miR-618, hsa-miR-4721,
hsa-miR-6884-3p, hsa-miR-3161, hsa-miR-6835-5p, hsa-miR-3975, hsa-miR-328-5p, hsa-miR-2110, hsa-miR-525-5p, hsa-miR-4722-3p, hsa-miR-4253, hsa-miR-7704, hsa-miR-551b-5p, hsa-miR-4775, hsa-miR-6856-5p, hsa-miR-19b-3p, hsa-miR-6810-5p, hsa-miR-6750-3p, hsa-miR-4794, hsa-miR-495-5p, hsa-miR-380-5p, hsa-miR-4430, hsa-miR-6880-5p, hsa-miR-4638-3p, hsa-miR-3934-5p, hsa-miR-557, hsa-miR-1286,
hsa-miR-4483, hsa-miR-1237-3p, hsa-miR-323a-3p, hsa-miR-520h, hsa-miR-4752, hsa-miR-4258, hsa-miR-1202, hsa-miR-6079, hsa-miR-3675-3p, hsa-miR-367-5p, hsa-miR-7152-5p, hsa-miR-105-5p, hsa-miR-4520-3p, hsa-miR-3152-5p, hsa-miR-3614-5p, hsa-miR-450b-5p, hsa-miR-6887-5p, hsa-miR-3140-3p, hsa-miR-6875-3p, hsa-miR-586, hsa-miR-199a-3p, hsa-miR-6854-3p, hsa-miR-671-3p, hsa-miR-4251, hsa-miR-4724-5p,
hsa-miR-1248, hsa-miR-1193, hsa-miR-548ap-5p, hsa-miR-3941, hsa-miR-1911-3p, hsa-miR-4448, hsa-miR-375-3p, hsa-miR-411-3p, hsa-miR-6792-3p, hsa-miR-764, hsa-miR-4802-5p, hsa-miR-139-5p, hsa-miR-1283, hsa-miR-6889-5p, hsa-miR-532-5p, hsa-miR-6513-3p, hsa-miR-4694-3p, hsa-miR-1294, hsa-miR-6748-5p, hsa-miR-20a-5p, hsa-miR-1255b-2-3p, hsa-miR-5580-5p, hsa-miR-4497, hsa-miR-802, hsa-miR-449b-5p,
hsa-miR-2467-3p, hsa-miR-26b-5p, hsa-miR-892c-3p, hsa-miR-374c-5p, hsa-miR-6741-3p, hsa-miR-1910-5p, hsa-miR-6735-5p, hsa-miR-4727-5p, hsa-miR-651-3p, hsa-miR-6819-5p, hsa-miR-425-5p, hsa-miR-6794-5p, hsa-miR-450a-1-3p, hsa-miR-936, hsa-miR-7114-3p, hsa-miR-4506, hsa-miR-616-5p, hsa-miR-4270, hsa-miR-30b-5p, hsa-miR-1182, hsa-miR-593-5p, hsa-miR-1301-3p, hsa-miR-23a-3p, hsa-miR-103b, hsa-miR-5680,
hsa-miR-410-3p, hsa-miR-7157-3p, hsa-miR-6716-3p, hsa-miR-190a-3p, hsa-miR-3136-5p, hsa-miR-3180-3p, hsa-miR-4713-3p, hsa-miR-379-3p, hsa-miR-137-3p, hsa-miR-4260, hsa-miR-30c-1-3p, hsa-let-7f-5p, hsa-miR-5590-3p, hsa-miR-34a-5p, hsa-miR-4770, hsa-miR-7111-5p, hsa-miR-4659b-3p, hsa-miR-4280, hsa-miR-192-3p, hsa-miR-345-3p, hsa-miR-378g, hsa-miR-888-3p, hsa-miR-6507-5p, hsa-miR-3658, hsa-miR-497-5p,
hsa-miR-4456, hsa-miR-6715a-3p, hsa-miR-101-5p, hsa-miR-378a-5p, hsa-miR-4699-3p, hsa-miR-3621, hsa-miR-6795-3p, hsa-miR-5683, hsa-miR-450a-5p, hsa-miR-6800-5p, hsa-miR-1249-5p, hsa-miR-144-5p, hsa-miR-4684-3p, hsa-miR-550a-3p, hsa-miR-124-5p, hsa-miR-3194-3p, hsa-miR-4662a-3p, hsa-miR-8054, hsa-miR-151a-3p, hsa-miR-1276, hsa-miR-1267, hsa-miR-631, hsa-miR-513b-5p, hsa-miR-564, hsa-miR-6895-5p,
hsa-miR-1229-3p, hsa-miR-101-3p, hsa-miR-487b-3p, hsa-miR-383-5p, hsa-miR-7108-5p, hsa-miR-4795-5p, hsa-miR-6780a-3p, hsa-miR-18b-3p, hsa-miR-5197-3p, hsa-miR-4266, hsa-miR-122b-5p, hsa-miR-3152-3p, hsa-miR-4645-5p, hsa-miR-4772-3p, hsa-miR-6847-5p, hsa-miR-580-5p, hsa-miR-3185, hsa-miR-2467-5p, hsa-miR-3163, hsa-miR-597-5p, hsa-miR-4632-5p, hsa-miR-3613-3p, hsa-miR-211-5p, hsa-miR-4633-3p, hsa-miR-363-3p,
hsa-miR-5691, hsa-miR-661, hsa-miR-2682-5p, hsa-miR-4291, hsa-miR-374a-3p, hsa-miR-4729, hsa-miR-3926, hsa-miR-33a-3p, hsa-miR-6505-5p, hsa-miR-1295b-5p, hsa-miR-3147, hsa-miR-135a-5p, hsa-miR-342-3p, hsa-miR-3689b-3p, hsa-miR-3065-5p, hsa-miR-548k, hsa-miR-4476, hsa-miR-4793-3p, hsa-miR-1911-5p, hsa-miR-548ao-3p, hsa-miR-542-5p, hsa-miR-6778-3p, hsa-miR-519c-5p, hsa-miR-944, hsa-miR-5190,
hsa-miR-7702, hsa-miR-4650-5p, hsa-miR-154-5p, hsa-miR-3678-5p, hsa-miR-623, hsa-miR-501-5p, hsa-miR-381-3p, hsa-miR-6838-5p, hsa-miR-6815-3p, hsa-miR-6830-3p, hsa-miR-6501-3p, hsa-miR-452-3p, hsa-miR-7155-3p, hsa-miR-4776-3p, hsa-miR-3120-3p, hsa-miR-6506-5p, hsa-miR-6796-5p, hsa-miR-5692b, hsa-miR-4516, hsa-miR-148a-5p, hsa-miR-365b-3p, hsa-miR-4765, hsa-miR-615-3p, hsa-miR-4658, hsa-miR-6846-3p,
hsa-miR-6755-5p, hsa-miR-7974, hsa-miR-132-5p, hsa-miR-6842-5p, hsa-miR-6729-5p, hsa-miR-6735-3p, hsa-miR-4697-3p, hsa-miR-6753-5p, hsa-miR-126-5p, hsa-miR-6074, hsa-miR-4690-5p, hsa-miR-370-5p, hsa-miR-2681-3p, hsa-miR-3136-3p, hsa-miR-3115, hsa-let-7i-3p, hsa-miR-6804-3p, hsa-miR-4668-3p, hsa-miR-3159, hsa-miR-1237-5p, hsa-miR-4642, hsa-miR-181b-3p, hsa-miR-323a-5p, hsa-miR-519a-5p, hsa-miR-6865-3p,
hsa-miR-4707-3p, hsa-miR-5196-5p, hsa-miR-769-3p, hsa-miR-1250-3p, hsa-miR-324-5p, hsa-miR-532-3p, hsa-miR-191-5p, hsa-miR-6732-3p, hsa-miR-548c-5p, hsa-miR-622, hsa-miR-6715b-3p, hsa-miR-3150a-5p, hsa-miR-133a-3p, hsa-miR-325, hsa-miR-484, hsa-miR-30a-3p, hsa-miR-6810-3p, hsa-miR-4769-3p, hsa-miR-6763-5p, hsa-miR-2053, hsa-miR-301a-5p, hsa-miR-4433a-3p, hsa-miR-5010-3p, hsa-miR-6754-3p, hsa-miR-4696,
hsa-miR-8077, hsa-miR-4514, hsa-miR-4685-5p, hsa-miR-3192-5p, hsa-miR-644a, hsa-miR-3121-5p, hsa-miR-4429, hsa-miR-34a-3p, hsa-miR-512-3p, hsa-miR-548az-3p, hsa-miR-1199-5p, hsa-miR-4259, hsa-miR-3651, hsa-miR-6890-3p, hsa-miR-548v, hsa-miR-4524a-5p, hsa-miR-382-5p, hsa-miR-6888-5p, hsa-miR-4467, hsa-miR-4301, hsa-miR-6774-5p, hsa-miR-4455, hsa-miR-34b-5p, hsa-miR-2276-3p, hsa-miR-3910,
hsa-miR-506-3p, hsa-miR-6807-5p, hsa-miR-3180-5p, hsa-miR-642b-5p, hsa-miR-4756-3p, hsa-miR-4534, hsa-miR-496, hsa-miR-4682, hsa-miR-6083, hsa-miR-18a-5p, hsa-miR-206, hsa-miR-5589-3p, hsa-miR-1238-3p, hsa-miR-4423-5p, hsa-miR-590-3p, hsa-miR-670-5p, hsa-miR-4488, hsa-miR-320c, hsa-miR-3156-5p, hsa-miR-8085, hsa-miR-23b-3p, hsa-miR-619-5p, hsa-miR-28-5p, hsa-miR-1287-5p, hsa-miR-495-3p,
hsa-miR-9-5p, hsa-miR-6864-3p, hsa-miR-30d-5p, hsa-miR-6855-3p, hsa-miR-4452, hsa-miR-199b-3p, hsa-miR-6758-3p, hsa-miR-3145-3p, hsa-miR-1233-5p, hsa-miR-4768-3p, hsa-miR-4796-5p, hsa-miR-4477b, hsa-miR-197-5p, hsa-miR-4326, hsa-miR-548ae-5p, hsa-miR-6515-3p, hsa-miR-7161-5p, hsa-miR-4504, hsa-miR-4289, hsa-miR-4526, hsa-miR-4267, hsa-miR-3130-5p, hsa-miR-296-3p, hsa-miR-6808-3p, hsa-miR-92a-3p,
hsa-miR-6799-3p, hsa-miR-3613-5p, hsa-miR-3128, hsa-miR-6738-5p, hsa-miR-548n, hsa-miR-3154, hsa-miR-3150b-5p, hsa-miR-3171, hsa-miR-548az-5p, hsa-miR-5684, hsa-miR-4766-5p, hsa-miR-4666b, hsa-miR-4786-5p, hsa-miR-6753-3p, hsa-miR-596, hsa-miR-6871-5p, hsa-miR-4757-5p, hsa-miR-30b-3p, hsa-miR-617, hsa-miR-330-5p, hsa-miR-4695-5p, hsa-miR-141-5p, hsa-miR-181d-5p, hsa-miR-4469, hsa-miR-4793-5p,
hsa-miR-613, hsa-miR-3924, hsa-miR-770-5p, hsa-miR-4773, hsa-miR-6826-5p, hsa-miR-4666a-3p, hsa-miR-205-3p, hsa-miR-6783-5p, hsa-miR-584-3p, hsa-miR-570-3p, hsa-miR-4323, hsa-miR-135b-5p, hsa-miR-654-3p, hsa-miR-365a-3p, hsa-miR-3660, hsa-miR-3151-3p, hsa-miR-8075, hsa-miR-324-3p, hsa-miR-610, hsa-miR-548d-5p, hsa-miR-6764-5p, hsa-miR-500a-5p, hsa-miR-198, hsa-miR-548ac, hsa-miR-6514-3p,
hsa-miR-6752-5p, hsa-miR-1538, hsa-miR-6832-3p, hsa-miR-4676-5p, hsa-miR-6859-3p, hsa-miR-221-3p, hsa-miR-3677-5p, hsa-miR-7160-5p, hsa-miR-4771, hsa-miR-2116-3p, hsa-miR-6827-5p, hsa-miR-200a-3p, hsa-miR-3929, hsa-miR-520g-3p, hsa-miR-296-5p, hsa-miR-4426, hsa-miR-6845-3p, hsa-miR-4711-3p, hsa-miR-6866-5p, hsa-miR-548ak, hsa-miR-331-5p, hsa-miR-6717-5p, hsa-miR-4257, hsa-miR-6872-3p, hsa-miR-598-3p,
hsa-miR-7156-3p, hsa-miR-7849-3p, hsa-miR-5196-3p, hsa-miR-6089, hsa-miR-767-5p, hsa-miR-194-3p, hsa-miR-7-2-3p, hsa-miR-597-3p, hsa-miR-6801-3p, hsa-miR-4666a-5p, hsa-miR-374a-5p, hsa-miR-6884-5p, hsa-miR-196b-3p, hsa-miR-4740-3p, hsa-miR-6715b-5p, hsa-miR-887-3p, hsa-miR-208a-3p, hsa-miR-320d, hsa-miR-1-3p, hsa-miR-582-3p, hsa-miR-5580-3p, hsa-miR-939-3p, hsa-miR-545-5p, hsa-miR-1910-3p, hsa-miR-589-3p,
hsa-miR-5002-5p, hsa-miR-524-5p, hsa-miR-4786-3p, hsa-miR-499a-5p, hsa-miR-3912-5p, hsa-miR-6828-3p, hsa-miR-7154-5p, hsa-miR-515-3p, hsa-miR-4741, hsa-miR-1200, hsa-miR-4668-5p, hsa-miR-6737-3p, hsa-miR-3074-5p, hsa-miR-148a-3p, hsa-miR-23c, hsa-miR-329-3p, hsa-miR-3125, hsa-miR-3682-3p, hsa-miR-8086, hsa-miR-620, hsa-miR-938, hsa-miR-363-5p, hsa-miR-1825, hsa-miR-448, hsa-miR-29c-3p,
hsa-miR-181c-5p, hsa-miR-506-5p, hsa-miR-4743-5p, hsa-miR-146a-3p, hsa-miR-1178-5p, hsa-miR-548j-5p, hsa-miR-4761-3p, hsa-miR-4780, hsa-miR-1296-3p, hsa-miR-196b-5p, hsa-miR-513c-5p, hsa-miR-1908-5p, hsa-miR-574-3p, hsa-miR-4522, hsa-miR-876-3p, hsa-miR-371a-5p, hsa-miR-578, hsa-miR-216b-5p, hsa-miR-6720-5p, hsa-miR-6738-3p, hsa-miR-4745-3p, hsa-miR-450a-2-3p, hsa-miR-122-5p, hsa-miR-4723-5p, hsa-miR-4500,
hsa-miR-548ag, hsa-miR-6508-3p, hsa-miR-3672, hsa-miR-6854-5p, hsa-miR-4738-3p, hsa-miR-5681b, hsa-miR-4659a-5p, hsa-miR-3120-5p, hsa-miR-670-3p, hsa-miR-591, hsa-miR-1307-3p, hsa-miR-8068, hsa-miR-6865-5p, hsa-miR-5089-3p, hsa-miR-6760-3p, hsa-miR-7107-3p, hsa-miR-6756-3p, hsa-miR-133a-5p, hsa-miR-100-5p, hsa-miR-6846-5p, hsa-miR-210-5p, hsa-miR-3664-3p, hsa-miR-8073, hsa-miR-4482-3p, hsa-miR-6771-3p,
hsa-miR-7844-5p, hsa-miR-1226-3p, hsa-miR-6835-3p, hsa-miR-4465, hsa-miR-5008-5p, hsa-miR-410-5p, hsa-miR-3620-3p, hsa-miR-573, hsa-miR-4640-3p, hsa-miR-4255, hsa-let-7a-3p, hsa-miR-5581-3p, hsa-miR-6805-3p, hsa-miR-4784, hsa-miR-5571-5p, hsa-miR-4734, hsa-let-7e-5p, hsa-miR-4278, hsa-miR-4269

microRNA set: focal adhesion (GO:0005925)
